# CTP biosynthetic process

Organism: Bos taurus
Source: Gene Ontology annotations
Aspect: biological process
Evidence codes: IBA biological aspect of ancestor; IEA electronic annotation

The chemical reactions and pathways resulting in the formation of CTP, cytidine 5'-triphosphate.

Genes annotated directly (1):
- CTPS2 (CTP synthase 2): involved in, IEA; IBA

Genes annotated directly: involved in, IEA (9):
- NME4 (NME/NM23 nucleoside diphosphate kinase 4)
- NME3 (NME/NM23 nucleoside diphosphate kinase 3)
- NME7 (NME/NM23 family member 7)
- NME2 (NME/NM23 nucleoside diphosphate kinase 2)
- NME9 (NME/NM23 family member 9)
- NME6 (NME/NM23 nucleoside diphosphate kinase 6)
- CTPS1 (CTP synthase 1)
- NME5 (NME/NM23 family member 5)
- NME1 (non-metastatic cells 1, protein (NM23A) expressed in)

Further genes annotated to more specific terms (4):
- DHODH (dihydroorotate dehydrogenase (quinone))
- UCK1 (uridine-cytidine kinase 1)
- UCK2 (uridine-cytidine kinase 2)
- UCKL1 (uridine-cytidine kinase 1 like 1)

Identifier: GO:0006241
Synonyms: CTP anabolism; CTP biosynthesis; CTP formation; CTP synthesis
Parent terms: is a nucleoside triphosphate biosynthetic process; is a pyrimidine ribonucleoside triphosphate biosynthetic process; is a pyrimidine ribonucleotide biosynthetic process; is a CTP metabolic process
Child terms with annotated genes: 'de novo' CTP biosynthetic process (3); CTP salvage (3)
